Set: MP_DYSTOCIA
Species: Mus musculus
Database: MSigDB 2026.2.Mm, Mammalian Phenotype Ontology
Description: slow or difficult delivery of offspring and/or placenta
Exact source: MP:0004514

Members (9):
- B4galt1 (UDP-Gal:betaGlcNAc beta 1,4- galactosyltransferase, polypeptide 1)
- Dnmt3a (DNA methyltransferase 3A)
- Gab3 (growth factor receptor bound protein 2-associated protein 3)
- Kpna1 (karyopherin subunit alpha 1)
- Mir505 (microRNA 505)
- Nrk (Nik related kinase)
- Rln1 (relaxin 1)
- Setd3 (SET domain containing 3)
- Tcf23 (transcription factor 23)
